SPEN (spen family transcriptional repressor)
Homo sapiens, TransmiR v3, ChIP-seq

Level 1: binding at a predicted promoter (114):
- hsa-mir-101-2
- hsa-mir-10394
- hsa-mir-10396a
- hsa-mir-10396b
- hsa-mir-10397
- hsa-mir-106b
- hsa-mir-11401
- hsa-mir-1184-1
- hsa-mir-12119
- hsa-mir-12122
- hsa-mir-12130
- hsa-mir-12136
- hsa-mir-1227
- hsa-mir-1234
- hsa-mir-1271
- hsa-mir-129-2
- hsa-mir-1301
- hsa-mir-1302-10
- hsa-mir-1302-3
- hsa-mir-153-1
- hsa-mir-1538
- hsa-mir-191
- hsa-mir-196a-1
- hsa-mir-197
- hsa-mir-21
- hsa-mir-219a-1
- hsa-mir-23b
- hsa-mir-24-1
- hsa-mir-2467
- hsa-mir-25
- hsa-mir-26a-1
- hsa-mir-27b
- hsa-mir-3128
- hsa-mir-3163
- hsa-mir-3180-3
- hsa-mir-3180-4
- hsa-mir-3184
- hsa-mir-3193
- hsa-mir-335
- hsa-mir-340
- hsa-mir-3609
- hsa-mir-3648-2
- hsa-mir-3680-2
- hsa-mir-3912
- hsa-mir-3913-1
- hsa-mir-3913-2
- hsa-mir-3921
- hsa-mir-3928
- hsa-mir-425
- hsa-mir-4309
- hsa-mir-4437
- hsa-mir-4440
- hsa-mir-4441
- hsa-mir-4485
- hsa-mir-4520-2
- hsa-mir-4522
- hsa-mir-4633
- hsa-mir-4638
- hsa-mir-4660
- hsa-mir-4687
- hsa-mir-4690
- hsa-mir-4728
- hsa-mir-4731
- hsa-mir-4746
- hsa-mir-4750
- hsa-mir-4751
- hsa-mir-4754
- hsa-mir-4757
- hsa-mir-4784
- hsa-mir-4785
- hsa-mir-4793
- hsa-mir-486-1
- hsa-mir-5004
- hsa-mir-5093
- hsa-mir-548f-3
- hsa-mir-5584
- hsa-mir-559
- hsa-mir-564
- hsa-mir-5696
- hsa-mir-5703
- hsa-mir-5787
- hsa-mir-6073
- hsa-mir-6081
- hsa-mir-617
- hsa-mir-618
- hsa-mir-626
- hsa-mir-632
- hsa-mir-635
- hsa-mir-639
- hsa-mir-6505
- hsa-mir-658
- hsa-mir-670
- hsa-mir-6728
- hsa-mir-6730
- hsa-mir-6753
- hsa-mir-6755
- hsa-mir-6775
- hsa-mir-6784
- hsa-mir-6789
- hsa-mir-6796
- hsa-mir-6806
- hsa-mir-6823
- hsa-mir-6825
- hsa-mir-6835
- hsa-mir-6859-2
- hsa-mir-6871
- hsa-mir-7-1
- hsa-mir-7-3
- hsa-mir-7161
- hsa-mir-7703
- hsa-mir-7976
- hsa-mir-8075
- hsa-mir-885
- hsa-mir-93

Level 2: binding at a promoter supported by high-throughput data (225):
hsa-let-7g, hsa-mir-103a-1, hsa-mir-103a-2, hsa-mir-1226, hsa-mir-1236, hsa-mir-1248, hsa-mir-1253, hsa-mir-1256, hsa-mir-1273c, hsa-mir-1278, hsa-mir-1287, hsa-mir-1292, hsa-mir-1296, hsa-mir-1302-4, hsa-mir-1303, hsa-mir-1304, hsa-mir-1306, hsa-mir-1307, hsa-mir-1322, hsa-mir-140, hsa-mir-1539, hsa-mir-1825, hsa-mir-186, hsa-mir-1908, hsa-mir-1914,
hsa-mir-2116, hsa-mir-2277, hsa-mir-2278, hsa-mir-2909, hsa-mir-3064, hsa-mir-30b, hsa-mir-30c-1, hsa-mir-30d, hsa-mir-30e, hsa-mir-3115, hsa-mir-3121, hsa-mir-3130-2, hsa-mir-3140, hsa-mir-3146, hsa-mir-3150a, hsa-mir-3173, hsa-mir-3177, hsa-mir-3179-1, hsa-mir-3179-4, hsa-mir-3181, hsa-mir-3189, hsa-mir-3192, hsa-mir-3199-2, hsa-mir-320a, hsa-mir-320b-2,
hsa-mir-324, hsa-mir-33a, hsa-mir-3611, hsa-mir-3614, hsa-mir-3618, hsa-mir-3620, hsa-mir-3651, hsa-mir-3654, hsa-mir-3655, hsa-mir-3656, hsa-mir-3662, hsa-mir-3677, hsa-mir-3680-1, hsa-mir-3936, hsa-mir-3939, hsa-mir-3940, hsa-mir-3942, hsa-mir-423, hsa-mir-4263, hsa-mir-4315-2, hsa-mir-4326, hsa-mir-4434, hsa-mir-4438, hsa-mir-4444-1, hsa-mir-4448,
hsa-mir-4449, hsa-mir-4453, hsa-mir-4470, hsa-mir-4498, hsa-mir-4503, hsa-mir-4506, hsa-mir-4511, hsa-mir-4512, hsa-mir-4515, hsa-mir-4519, hsa-mir-4523, hsa-mir-4639, hsa-mir-4642, hsa-mir-4644, hsa-mir-4646, hsa-mir-4651, hsa-mir-4655, hsa-mir-4657, hsa-mir-4676, hsa-mir-4685, hsa-mir-4688, hsa-mir-4706, hsa-mir-4707, hsa-mir-4720, hsa-mir-4721,
hsa-mir-4723, hsa-mir-4727, hsa-mir-4730, hsa-mir-4738, hsa-mir-4742, hsa-mir-4749, hsa-mir-4771-2, hsa-mir-4774, hsa-mir-4777, hsa-mir-4779, hsa-mir-4781, hsa-mir-4782, hsa-mir-4786, hsa-mir-4804, hsa-mir-484, hsa-mir-499a, hsa-mir-5000, hsa-mir-5001, hsa-mir-5006, hsa-mir-5009, hsa-mir-5047, hsa-mir-5089, hsa-mir-5091, hsa-mir-5094, hsa-mir-544b,
hsa-mir-548ar, hsa-mir-548l, hsa-mir-548o-2, hsa-mir-548u, hsa-mir-550a-1, hsa-mir-550a-2, hsa-mir-554, hsa-mir-558, hsa-mir-5582, hsa-mir-562, hsa-mir-5697, hsa-mir-576, hsa-mir-579, hsa-mir-580, hsa-mir-586, hsa-mir-588, hsa-mir-589, hsa-mir-590, hsa-mir-591, hsa-mir-6070, hsa-mir-6084, hsa-mir-609, hsa-mir-611, hsa-mir-6125, hsa-mir-621,
hsa-mir-623, hsa-mir-625, hsa-mir-630, hsa-mir-636, hsa-mir-640, hsa-mir-641, hsa-mir-647, hsa-mir-6506, hsa-mir-6511b-2, hsa-mir-6512, hsa-mir-6514, hsa-mir-6516, hsa-mir-659, hsa-mir-671, hsa-mir-6734, hsa-mir-6735, hsa-mir-6739, hsa-mir-6747, hsa-mir-6748, hsa-mir-6751, hsa-mir-6752, hsa-mir-6758, hsa-mir-6759, hsa-mir-6766, hsa-mir-6770-3,
hsa-mir-6776, hsa-mir-6780a, hsa-mir-6780b, hsa-mir-6781, hsa-mir-6783, hsa-mir-6786, hsa-mir-6797, hsa-mir-6805, hsa-mir-6810, hsa-mir-6812, hsa-mir-6816, hsa-mir-6817, hsa-mir-6832, hsa-mir-6837, hsa-mir-6840, hsa-mir-6844, hsa-mir-6846, hsa-mir-6849, hsa-mir-6850, hsa-mir-6851, hsa-mir-6852, hsa-mir-6853, hsa-mir-6855, hsa-mir-6856, hsa-mir-6857,
hsa-mir-6859-3, hsa-mir-6861, hsa-mir-6862-1, hsa-mir-6862-2, hsa-mir-6864, hsa-mir-6865, hsa-mir-6866, hsa-mir-6868, hsa-mir-6869, hsa-mir-6877, hsa-mir-6878, hsa-mir-6890, hsa-mir-7106, hsa-mir-7110, hsa-mir-7111, hsa-mir-762, hsa-mir-7851, hsa-mir-8077, hsa-mir-877, hsa-mir-933, hsa-mir-937, hsa-mir-939, hsa-mir-940, hsa-mir-943, hsa-mir-95
